PMC3693544 F1
Homo sapiens, Enrichr library PFOCR Pathways 2023

Study: PMC3693544
Set type: genes read from a pathway figure of a published paper
Resource: https://pfocr.wikipathways.org/

Genes (11):
- AKT1 (AKT serine/threonine kinase 1)
- AKT2 (AKT serine/threonine kinase 2)
- CST1 (cystatin SN)
- IST1 (IST1 factor associated with ESCRT-III)
- MED1 (mediator complex subunit 1)
- PDK1 (pyruvate dehydrogenase kinase 1)
- RPS6 (ribosomal protein S6)
- SGK1 (serum/glucocorticoid regulated kinase 1)
- SHC1 (SHC adaptor protein 1)
- SOD3 (superoxide dismutase 3)
- SOS1 (SOS Ras/Rac guanine nucleotide exchange factor 1)
